Organism: Dictyostelium discoideum
Source: Gene Ontology annotations
Aspect: molecular function
Evidence codes: IBA biological aspect of ancestor

Genes annotated directly (1):
- DDB_G0284433 (hypothetical protein): enables, IBA

GO term: glucosamine kinase activity
Catalysis of the reaction: ATP + D-glucosamine = ADP + D-glucosamine 6-phosphate + H+.
Identifier: GO:0047931
Parent terms: is a kinase activity; is a phosphotransferase activity, alcohol group as acceptor
